Gene list: establishment of protein localization (GO:0045184)
Species: Danio rerio
Database: FishEnrichr library GO Biological Process GeneRIF
Set type: genes linked to the term through PubMed papers that mention both

Genes (21):
ago2 bmp4 cfap53 cldn5a crb2a dre-mir-9-1 epha4b epha6 ezra grem1a hmx1 hspg2 kdrl nkd1 nog2 pard3ab pard6gb sars1 slc39a6 vegfaa wnt11
